Organism: Mus musculus
Source: miEAA, miRTarBase mature

microRNAs (2):
- mmu-miR-15a-5p
- mmu-miR-184-3p

microRNA set: Slc25a22
